Organism: Rattus norvegicus
Source: Gene Ontology annotations
Aspect: biological process
Evidence codes: IMP mutant phenotype; ISO sequence orthology

Genes annotated directly (6):
- Aif1 (allograft inflammatory factor 1): involved in, ISO
- Ccm2l (CCM2 like scaffold protein): acts upstream of or within, ISO
- Heg1 (heart development protein with EGF-like domains 1): acts upstream of or within, ISO
- Ptgs2 (prostaglandin-endoperoxide synthase 2): involved in, IMP PMID:9630216
- Rock2 (Rho-associated coiled-coil containing protein kinase 2): involved in, IMP (occurs in fibroblast of cardiac tissue; part of response to transforming growth factor beta) PMID:28679962
- Stat5b (signal transducer and activator of transcription 5B): involved in, IMP PMID:16527988

GO term: positive regulation of fibroblast growth factor production
Any process that increases the rate, frequency or extent of the appearance of a fibroblast growth factor due to biosynthesis or secretion following a cellular stimulus, resulting in an increase in its intracellular or extracellular levels.
Identifier: GO:0090271
Parent terms: is a positive regulation of cytokine production; is a regulation of fibroblast growth factor production
Regulates: positively regulates fibroblast growth factor production
